response to genistein
Mus musculus, Gene Ontology annotations

Any process that results in a change in state or activity of a cell or an organism (in terms of movement, secretion, enzyme production, gene expression, etc.) as a result of a genistein stimulus.

Identifier: GO:0033595
Parent terms: is a response to hydroxyisoflavone
Child terms with annotated genes: cellular response to genistein (3)
Aspect: biological process
Evidence codes: IEA electronic annotation

Genes annotated directly (3):
- Oxt (oxytocin): involved in, IEA
- Cyp1a1 (cytochrome P450, family 1, subfamily a, polypeptide 1): involved in, IEA
- F7 (coagulation factor VII): involved in, IEA

Further genes annotated to more specific terms (3):
- Mmp14 (matrix metallopeptidase 14 (membrane-inserted))
- Ugt3a1 (UDP glycosyltransferases 3 family, polypeptide A1)
- Ugt3a2 (UDP glycosyltransferases 3 family, polypeptide A2)
